Organism: Candida tropicalis MYA-3404
Source: Gene Ontology annotations
Aspect: molecular function
Evidence codes: IEA electronic annotation

Genes annotated directly (1):
- UAP1: enables, IEA

GO term: UDP-N-acetylglucosamine diphosphorylase activity
Catalysis of the reaction: N-acetyl-alpha-D-glucosamine 1-phosphate + UTP = diphosphate + UDP-N-acetyl-alpha-D-glucosamine.
Identifier: GO:0003977
Synonyms: UDP-N-acetylglucosamine pyrophosphorylase activity
Parent terms: is a uridylyltransferase activity
